Transcription factor: Nfyc (nuclear transcription factor-Y gamma)
Organism: Mus musculus
Source: TFLink, small- and large-scale evidence

Targets (2143):
Ccdc89 Zdhhc24 Msx1 Ufd1 B3galt6 Tpra1 Zfp950 Cic Ubald2 Polr2d Numb Tm2d2 Ttc41 Lypd9 Hspa5 Tmem256 Cep68 Dusp7 Capsl Tars2 Hacl2 Kcnj10 Nufip2 Bicd2 Nucb2
Ptpn4 H2ac20 Plekhg2 Aldh1l1 Rps2 Uap1 Tigar Crebrf Cdk2 Wipi1 Zfp157 Kansl1 Mrpl41 Fdxr Isca2 Phf5a Pkm Cdr2 Zfp788 Rsrp1 Kdm4d Mtfr2 Ddit4 Klf7 Mid1
Tbx3 A730061H03Rik Actn3 Cdkn2d Gm12258 Ppp6r3 Mdc1 Cox14 Copz1 Mavs Pcdh10 Csnk1g1 Ppm1b Cep41 Aldh9a1 Uqcc5 Aamp Gch1 Prr15 Fkbp8 Nusap1 Sharpin Ccl25 Tmem129 Ier5
Gpat2 Ska2 Orai3 Tmem167 Rhoa Rpl13a Golga2 Hmgcr Alg12 Rpa3 Bicdl1 Stat3 Dach2 Ddx50 Hspbp1 Enpp5 Kctd2 Fpgs Amd1 Pycr1 H2az1 Dpf1 Chchd3 Dhx35 Wbp2
Cdca8 Tbc1d31 Shmt1 Rere Kctd9 Espl1 Ruvbl2 Abat Casp2 Frmd8 Gtse1 Dennd2c Cdv3 Chchd6 Fam161a Rbm42 Dnm2 Pcif1 Smpd3 Pja2 Ubxn11 Gm43720 Zfp958 Agpat1 Herpud1
Mzt2 Ppfia3 Tmem165 Pou3f3 Zfp128 Lrrc56 Rps6ka2 Rasa3 Rassf7 Zfp207 Pimreg Spryd4 Myd88 Cptp Zfp961 Taf6l Erh Rbmx2 Lcmt1 Tnfaip8l1 Dpf3 Pip4p1 Ankrd50 Mcu Marchf2
Abhd17a Triqk Uggt2 Epm2aip1 Usp42 Dstn Wbp1l Jmjd6 Terf1 Trim68 Sh3bp5l Nfe2l1 Cep152 Hnrnpl Zbtb7a Fasn 2810408A11Rik Hdac4 Pomgnt1 Cntn1 Scamp3 Toe1 Lman1 Pcdhgc3 Ccdc66
Ppp2r5d Pop5 Tysnd1 Chac1 Ruvbl1 Nadk2 Lysmd4 Rgs16 Fam222b Sin3a Arvcf Syna Polr3h 6430548M08Rik Cbs Cntd1 Abtb2 Srm Zfpl1 Glo1 Zranb3 Zbtb5 Zfp708 Otud5 Mmut
Scoc Mrpl51 Diaph3 Fam161b Tpx2 Anp32a Fanca Hspb6 Gle1 Apc2 Olig1 Fbxo24 Cdan1 H2bc21 Bmp8a Vcf2 Zwint Usp5 Tmem183a Tada2b Mpnd Gls2 Adamts19 Id4 Katnb1
Acap2 Acaa1a Hoxd1 Entpd7 Ralgapa2 Slc19a2 H2-M3 H2-Eb1 Reep6 Large2 Hnrnpm Lhx1 Lrrc28 Prpf40a Ankrd16 Ogdh Pdx1 Stc2 Rfx2 Stip1 Coa6 Il4i1 Atad2 Vma22 Mcm4
Orc2 H2bc14 Zfp1004 Arl3 Gpn1 Eef1akmt1 Xab2 Ccng2 Snrnp40 Spata24 Utp14a Mllt1 Lamtor1 Tafa4 Zbtb22 Trnt1 Hat1 Pin1 Dusp23 Usf3 Mis18bp1 Ndufa2 Odf2 Dyrk1b Tarbp2
Crybg1 Tmbim6 Cyb5a Pcgf1 Eri3 Myo9b Nabp1 Nipal3 Srsf6 Smndc1 Klhl25 Dmrt2 8030474K03Rik Ftl1 Zfp597 Odad3 Gopc Ubap2 Mpp2 Son Isoc2b Mlxipl Timm17a Usp39 Emsy
Etv4 Tmem108 Pnpo Miga2 Aimp2 Mbd3 Mrpl37 Tef Srebf2 Gm2381 Trp53bp1 Zfp866 Bpgm Sap30l Gtf2e1 Prr11 Plag1 Mef2b Man2b1 Ciart Rab40b Ctsl Hycc1 P4hb Ephb3
Drc3 Eno1 Sec61g Rbm5 Atp6v1e1 Ftsj1 Zfp174 Stpg1 M6pr Hoxb1 Fnbp4 Ccno Slbp Lbr Large1 Hagh Tspyl2 Dda1 Zfp932 H2ac22 Ggps1 Golph3l Zdhhc5 Lgals1 Cks1b
Prmt5 Cth Habp4 Nuak2 Stk35 Snai2 Nup93 Ncdn Rfwd3 Kif17 Lypd6 Actn1 Rps6ka5 Rbm15 Thnsl1 Arid4a Cerkl Pitx3 Lfng Mapk9 Elavl2 Mboat2 Msh2 Akap8l Irf6
Rrp9 Hykk 4933424G06Rik Camta1 Kbtbd8 Fubp3 Ccdc51 Nkx6-1 Lgmn Nbr1 Tmtc4 Cs Tacc3 Tulp3 Slc2a8 Mbd4 Zfp672 Pan2 Sf1 Erp44 Nars1 Raver1 Hdac1 Lsm8 Cdk11b
Cul3 Nfkbib Homez Gbf1 Stx17 4930550C14Rik Atp4a Ess2 Rpl36a Ccdc186 Cox8a Thrsp Ficd Plgrkt Coq8a Eif4e Rgmb Acat1 Rps24 Zcchc14 Tecr Kmt5c Srpra Pik3r3 Rbm4b
Phb1 Rara Lzic Pgrmc2 Cxcl10 Whamm Pskh1 Plagl1 Gm28047 H2bc22 Ankrd27 Rbm39 Naglu Chst12 Sfxn2 Snrpd2 Hltf Exph5 Klf9 Ift122 Fdps Ift80 Alkbh6 Med29 Bcl10
Fance Kctd7 Ccdc61 Ecsit Ndufaf2 Aldh7a1 Slc25a19 Rfx1 Arl6ip1 Ssr3 Cabin1 Tubb4b Zfp960 Zfand2a Prdm9 Taf13 Gna15 Slc39a3 Ercc1 Rhob Zfp281 Kif22 Gm11992 Slain1 Vash2
Nhsl1 Asph Ppm1k Akr1b1 Tcf19 Mtor Mfsd12 Wwp1 Mettl23 Bbs12 Strip2 Zfp345 Pcdh17 Pcnx3 Rrbp1 Mlx Tspan31 Zbtb8os Serpini1 Atp5mc1 Ap3d1 Cdk2ap2 Syt1 Desi2 Pank2
Id1 Zswim4 Cyb5rl Dnajb3 Ift22 Pla2g6 Ip6k1 Trappc6a H2ac13 Park7 Fads2 Gm14401 Kif20a Npc2 Pgp Isoc2a Proser3 Hk2 Psat1 Stambpl1 Hacl1 Hes6 Map1a 2200002J24Rik Pacsin2
Whr1 Pdcl Yju2b Coa3 Brca1 Pdk4 Rab11b Rufy1 Mrps18b Wdr25 Zfp976 Lrp8 Maskbp3 Hycc2 Hoxc12 Chka Tmem160 Kcnab2 Fkbp5 Dhcr7 Atf7 Errfi1 Dapk3 Drc10 Kdm3a
Pcdh8 Osbpl3 Nup88 Katnal2 Tcp1 Nmnat1 Snd1 Akap8 Nap1l3 Bsdc1 Ttk Khdc4 B4galt6 Rpain Dolpp1 Uprt Six4 Pinlyp Hnrnpc Fv1 Tceanc2 Ankzf1 Lins1 Tuba1a Prrc2a
E2f1 Sf3b2 Top3a Pex16 Cdc14b Cryzl1 Rec8 Hsd17b12 Mtmr14 Cdca3 Kdm4b Shkbp1 Pax5 Tle4 Dele1 3300002I08Rik Slc67a1 Kpnb1 Pdxp Ak2 Nphp3 Mre11a Cfap36 Cbx7 Per3
Phtf2 Rhpn1 Add1 Txnip Ddx43 H3-3a Per1 Gpx4 Yif1a Ivd Tmem11 Papss1 Fyn Senp2 Fryl Mettl14 Dnajb4 Morn4 Etv1 Hs3st3b1 Dhx29 Wdr62 Raly H4c1 Tmem184c
Metrn Btn2a2 Rab40c Evi5l Cyth2 Amer1 Mcm7 Chchd7 Bcas3 Stmn1 Gpsm2 Ss18l2 Tmeff2 Kpna2 Fbxo47 Rfx7 Mettl15 Tmem170 Kmt2e Ap2s1 Tfcp2 Erg28 Atad3a Zfyve21 AI987944
Hnrnpll Tmem9 Pcdh9 Rnd1 Cnep1r1 Ebag9 Ticrr Cdc25c 4930469K13Rik Arhgap35 Sfpq Chchd2l2 Btbd3 Pigs Rap2a Prpf8 Ndufaf8 Elof1 Casp8ap2 Atf7ip2 Zfp563 Sh2d5 Magi1 Zfp526 Gm29427
Cnpy3 Slc35a2 Tasor Zfp1007 Ddost Bmal1 Tedc1 Grhl3 Kcnc3 Edem1 Frem2 Chfr Slc25a35 Slc4a8 Ccdc146 Zic5 H2-K1 Arhgef17 Aldh4a1 Bahcc1 Pou3f2 Rab4b D3Ertd751e Syvn1 Ddx41
Tusc2 Coro7 Canx Slc25a42 Dexi Ints11 Osbpl9 Wasf2 Abca7 Cdc20 H2bc18 Rccd1 Cdkn3 Cops4 Gpx3 Gpc2 Wbp1 Tango2 Lypd4 Rpl18 Cramp1 Maf1 Hes1 Atg9a Dnajb5
Rhbdd2 Fbh1 Nr5a2 Mtr Jun Rmi2 Crkl Paf1 Rpusd2 Ghitm Ankrd54 Gmfg E2f2 Elac2 Umad1 Ezh2 Stard13 Stard3nl Chtf18 Miip Kifc1 Lyrm7 Pigyl Rad54b Tmem198
Mcm10 Cldn5 Mvb12a Rbm27 Rab39a Baz1b Hdac6 Tlx3 Cit Maea Ltbp4 Zfp868 Col5a3 Rspry1 Dctd Mlh1 Dnaaf5 Tubb5 Dynlrb1 Nherf1 Chd6 Tmem218 Manf C730034F03Rik Irf8
Tle1 Farp2 Hvcn1 Tm7sf2 Mex3c Gltp Fam76a Slc1a5 Mgat2 Glul Plekhh2 Prkcsh Slc25a25 Acin1 Rab26 Lrig2 Cenpf Sall4 B230307C23Rik Cadm2 Etfa Prkdc Actl6a Six5 Atpaf2
1700018B08Rik Airim Cabp1 Chit1 Troap Jpt2 Lmtk2 Ugp2 H2ac4 Rnf121 Smcr8 Pbx1 AA474408 Irf2bp1 Aldoa Mrtfa Sp1 Ehbp1 Sgo2 Sacs Psmb3 Dnpep Rragc Lman2 Zfp74
Tars1 Exoc4 Mccc2 Zranb1 Cabyr Eif1 Fam131a Rab5b Pde6d Prkcz G3bp1 Xrcc1 Pcf11 H3c2 Clcn3 Shisa7 Zfp691 Tmed5 Hexim1 Dhtkd1 Ccnl2 Mxd4 Creb3l3 H2bc4 Dlgap5
Arl4d Nat9 Txn2 Rnf17 Dido1 Usp22 Rogdi Atf2 Rheb Nr2c2 H2ac8 Slf2 Mrps17 Ptbp1 Rab5c Mpv17l2 Wnt3 Bcas1 Larp7 Fkbp2 Zfp810 Epb41 Pold4 Traf7 Sars2
Dact3 Lsm4 Sack1d Tob1 Bzw2 Spryd3 Hey2 Tbc1d10b Cds2 Idh3g Tyw1 Cdk19 Otud6b Psme2 Invs Sgsm1 Pi4k2a Grpel1 Cyb5b Rfx5 Borcs6 Snupn Hyal1 Jup Nfyc
Cep164 Cox7a1 Oip5 Derl2 Spag1 Coq8b Tecpr1 Terb2 Hsd17b7 Plcl1 Mettl27 Mta2 Cfap184 Ppp1r16a Imp4 Nubp1 Vcl Lca5 Slc38a10 Ggct Eif5 Pim2 Zfp593 Sirt2 Enkur
Ncoa2 Acot8 Kdg4 Tra2b Ip6k2 Hmgn5 Tpcn1 Osbp Dpp9 Pfkfb2 Radil Maco1 Ap2m1 Med7 Elk1 Pebp1 Hmgb3 Bivm Junb Gcdh Ap3m2 Abhd17b Hdhd5 Derl3 Arhgap19
Atf6b Sox30 Zfp143 Gcat Alkbh5 Myh14 Selenoi Atp5mk Stard4 Aen Zfp871 Upb1 Mpzl1 Elavl1 Dcaf15 Isl2 Dnajc4 Armc1 Ddx10 Ints4 2010315B03Rik Rsph4a Cetn2 Mmd Tmsb15b2
Rpusd1 Snx32 Eif4a1 Cep20 Hsf2 Rcl1 Avpi1 Cables2 Cdca5 Pkp4 Aldh3a2 Zfp599 Timm50 Emc9 Gls Dusp6 Tmem94 Piwil2 Cfdp1 Axin1 4933427D06Rik Rnf181 Kxd1 Fmnl3 Zmat4
Tspan13 Cnnm3 Slc25a30 Ckb Oard1 Med19 Man1c1 Cggbp1 Cdk1 Incenp Etv5 Otub2 Pno1 Cenpl Tmx2 Tbc1d22b Grcc10 Gys1 Acox1 Stag3 Nsdhl Zbtb7b Ptprs Zfp442 Gins4
Eprs1 Chkb Gm7008 Wdr89 Usp1 Elp4 Srgap2 Msh5 Phkg2 Wbp11 Cct3 Ndc80 Mtfr1 Nfya Aktip Gm10644 Wapl Il6st Slc68a1 Prkar1b Fahd1 Sertad3 Slc25a17 Adnp2 Sox4
Creb3l2 Tmem179b Actr2 Map3k3 Ercc8 Tmem143 Tnpo2 Mecp2 Igsf9b Ilf3 Slc43a2 Cd74 Dbt Hinfp Tepsin Nrxn2 Smyd4 Aco2 Khdrbs2 Golt1b Myof Marchf3 H2-Q7 Ckap2 Gpn2
Pdk2 Rbm10 Msrb3 Ube2c Csnk1g3 Uty Far1 H2bc3 Top2a Ssr4 Iffo1 Fancm Ift27 Shc1 Pgd Cdca2 Nucb1 Pate2 Kif18a Mns1 Ppox Med24 Fam98c Fam72a Tbc1d10a
Rpsa Nlk Trnp1 Zfp825 Nfatc2ip Lamtor4 Kantr Fancg Crebl2 Agfg2 Dclre1c Gid4 Hyls1 Per2 Pcna Lbhd1 Sel1l Dusp10 Cbx5 Thop1 Supt20 H2bc1 Stt3a Sesn2 Usp21
Id2 Cks2 Wrap73 Fam110a Gnaz Acly Snap23 Faap24 Nudt16l1 Rtf2 Ncapd2 Fzd2 Ier5l Nol6 Chchd2 Npat Arhgap17 Trip4 Gstm7 Elovl5 Ercc6l Gatad2b Tspan15 Smg1 Anapc5
Brinp2 Oscp1 Dxo Hnrnpr Gins2 Aurkc Zmat1 Rec114 Neurl4 Dst Cep85 Slc38a12 Pwwp2a Gid8 Snx11 Kat6b Ash2l Mettl17 Nudc Tcam1 Fbxo46 Zfp68 Mgat4a Sp3 Rbm6
Ybx1 Tcf3 Ccnb1 Abcf2 Tlcd2 Mpp7 Mtus2 Cuta Oxsr1 Aifm1 Znhit3 2610318N02Rik Pigm Zfp687 Tmem60 Dcaf11 Tprg1l Sema4f Zdhhc16 Prkaca Zfp617 Hsph1 Tprn Ccnk Zfp811
Mrpl2 Psma5 Bcl2l1 Kif1b Ltn1 Cecr2 Mark3 Mapk7 Dnaaf10 Arl16 Mamdc4 Xrcc3 Klhl17 Lrrc9 Slc25a4 Mrps15 Chaf1a Gsto2 Srf Coro2b Gm14443 Mutyh Atf4 Top2b Pcsk4
Midn H2aj B3galt1 Gm21992 Hdlbp Mtrex Srebf1 Hmgn3 Ndufv1 Pfdn6 Atxn7l3 Lrrc27 Rpl27 Cenpa Zfp367 Nphp4 Rab3a Idi1 Sp9 Vbp1 Cotl1 Klf5 Mad2l2 Zfyve19 Gan
Epha7 Wasl Map3k11 Ypel5 Spdl1 Lrp2bp Atf5 Epcam Ergic3 Sec22a Lrch4 Nlgn2 Gatad2a Gpr137c Pex19 Akap13 Tmem86a Samtor Mcm8 Cep89 A930002H24Rik Rnf31 Rplp0 Os9 Cdkl2
Nufip1 Atg2a Uhrf1 Triobp Hist1h2ap Gm43738 Arl2 Cfap58 Lin52 Gapdh Abcb8 Phf12 Cry1 Ints3 Dnaaf3 Drosha Kif6 Spsb3 Oas1g Zfp119a Glyr1 Pradc1 Xrcc4 Adad2 Rundc3b
Mphosph8 Wwox Kank3 Med13 Gna12 Pef1 Tspan33 H2ac23 Hnrnpul2 P4ha2 Rnf44 Plekhh3 Rnf34 Pctp Aspscr1 Ankmy2 Slc2a6 Phpt1 Cracd Kat5 Dcaf7 Mrpl18 Cab39l Hnrnpa1 Zcchc17
Fmn1 Pnpla7 Mrps30 Mxd1 Rabep2 Foxred1 Btf3l4 Dlx6 Ndufb3 Ephb4 Cish Hnrnpk Mcm3 Smoc1 Ints5 Cdk5r2 Rbm14 Fam185a Dnajb1 Zfp1005 Traf2 Dlx1 Snrpf Nubp2 Nop56
Ttyh3 Trim17 Rab6a Kat7 Fbxo11 Dcp2 Nkx3-1 Rgs3 Vgf Chsy1 Rcor1 Pip5k1c Naa60 Blvrb Tcerg1 Taf1 Lmcd1 Zfp322a Zfp763 Fzd7 Svip Cdk5rap3 Rnf7 Nucks1 Exosc1
Nf2 Smc4 Rad9a Sfxn3 Hsp90b1 Sufu Hyou1 Ankhd1 Rp2 Zgrf1 Lyst Actr1b Ptpdc1 Asb1 Sphk2 Gm3604 Dock4 Haus7 Tmed2 Ppwd1 Pdia4 H2ac15 Pabpc1l Sfxn5 Fam117b
Ddit3 Pmf1 Hmmr Sdf4 H2bc12 Arl4a Tmsb15b1 Ints6 Ankrd37 Spc24 Spp1 Cry2 Plcxd2 Aurkb Gipc1 Creld2 Setdb2 Rmnd5a Mvk Dcbld2 Snca Rab8a Stx5a Zfp217 Parp11
Zfand6 Tcta Atm Btg1 Eif2ak1 Fubp1 Stxbp5 Rbm44 Klf10 Saraf H2ac11 Acbd7 Tomm70a Dctpp1 Tax1bp3 Cntrl Etfb Tbccd1 Clstn3 Sertad2 Gart Trappc13 F11r Atxn2l Aim2
Fkbp14 Vrk1 Myt1 H2ax Ypel2 Spc25 Ndufa6 Zfp938 Efnb2 Ccdc85c Sec22c Zfp747 Psme3ip1 Vps26b Cenpx Rpn2 Socs5 Dars2 Hoxa4 Myh10 Narf Bloc1s3 Btd Alg10 Gsk3b
Zbtb32 Etf1 Dynll1 Septin2 Sptbn4 Fam111a Gmppb Hif3a Cstf3 Pheta2 Qtgal Pnkd Gm20449 Chpf Pcp4l1 Setd1b Lrif1 Rnf5 Las1l Zfp574 Fbxo27 Tmem97 Zscan20 Cdnf Cd320
Zfp386 Ptma Txndc12 Rnf40 Swi5 Sertad1 Mmab Brsk2 Hspa14 Tomm40 Imp3 Zfp120 Nr3c2 Qars1 Brip1 Arl13b Ing3 Cops7b Gpr108 H3c1 Cep131 Zbtb48 Oxr1 Tigd3 Trappc11
Nudcd2 BC025920 Lonrf1 Tomm40l Zfp799 Ehd4 Cenpu Pms2 BC051142 Abhd2 Ect2 Lin37 Rcn1 Ttbk2 Cdc45 Cypt3 Adipor1 Eloc Tnfrsf9 Polr3k Ttll5 Mthfd1 Hmgn2 Hook1 Cdh1
Deptor Ctnnbl1 Fxr2 Mob1a Zfp975 Wdr19 En1 Dlg3 Ppp4r4 Rrs1 Mzt1 Meioc Sclt1 Ipo11 Coq6 Adam9 Hbp1 Rnft2 Calr3 Pitx2 Rsbn1l Dspp Tnrc6b Spout1 Prdm10
Myh9 Atxn3 Ube2t H2-Q4 Saxo6 Gm10778 Brpf3 Gm6871 Pm20d1 Zbtb20 Ibtk Cep192 Itsn1 Zfp998 Prr36 Tesk2 Ccdc148 Cul4b Kif24 Aars1 Extl1 Txndc16 Mterf2 Gucy1b1 Acat2
Snrnp25 Ogg1 Cox6b2 Tmem45a Paip2b Ilf2 Nek2 Gm20422 Ttll10 Hgs Gas2 Stard7 Slc45a4 Immp1l Esyt1 Rtn4 Rbmxl2 Thap1 Ece1 Zkscan5 Fh1 Cmklr1 Nudt21 Epo Mis12
Mical2 Odf2l Bora Tma7 Dhcr24 Mccc1 Pdcd11 Mtm1 Cap1 Eml2 Dcakd Arrdc4 E2f8 Gtpbp1 Pard3 Gtf3c5 Cttnbp2nl Hic1 Ppp1r3c Slc2a12 Ngdn Rad51b Ddb1 Polr3gl Lmbr1l
Hmgcs1 Cyp2u1 Get3 Qpctl Gm16253 Fdft1 Piga Mylip Haus8 Aldh6a1 Slc25a28 Zfp959 Arid4b Pih1d1 Arid5a Morc2a Plin5 Rnf4 Ntan1 St8sia4 Myo1h Zic3 Naga Maml1 Mrps12
Coq10b Acyp1 Aspm Mamstr Sh3gl3 Tom1l2 Ddx39a AU040320 Hlx Gtpbp2 AU041133 Upf3b Cnot1 Pnrc2 Serf2 Hspa8 Mycl Tmem161a Ebp Pabpn1 Emc6 Mat2b Dmrtc2 Strn3 Oaz1
Mapre1 Slc68a2 Otulinl Gldc Msrb1 Atp6ap2 Wars1 H2bc7 Rbm46 Dhodh Trim24 Ndufs8 Slc35e1 Ttc39b Ap2a1 Pdcd10 Psmd4 Gpr180 E2f3 Chp1 Med21 Mrps14 Zfp39 Mlec Dcun1d4
Ube2f Sdc2 Tbc1d2 Akr1e1 Zfp747l1 Coq7 Rwdd4a Hscb Ckap2l Wdr17 Pet100 Ppp3ca Mtrr Ttc1 Pwwp3a Atp5pd Polr1d Psph Cdc25a Rbbp4 Stil Tfg Rps29 Onecut2 Ercc2
Fbxo5 Foxc2 Ing1 Ndrg4 Rabl3 Slc30a6 Etfdh Klc4 Glb1l2 Bmp8b Txnrd1 Arfgap2 Anp32e Mdh1 Poc5 Fancf R3hdm1 Galt Zfp808 Pdp2 Pars2 Slc26a6 Lnx2 Brd8 Sdf2l1
Helb Slc7a1 Sesn3 Alkbh7 Txlng Fbxl20 Sarnp Scly Chd2 Zdhhc13 Gcsh Ensa Vps35 Sigmar1 Chek2 Tent5b Exd1 Tpm2 Otx1 Rnf13 Tpd52l2 Gpalpp1 Foxo3 Rbmx Dhrs7b
Fam117a Zswim1 Ccnb2 Gcn1 Depdc1a Suco Pak4 Smdt1 Cdc6 Nap1l4 Herc2 Zfp972 Zfp1006 Gins1 Ubn1 Map2k3 Tssc4 Tle6 Crybg2 Jpt1 Zmynd8 Glcci1 Mlycd Ccdc102a Setd3
Stk11 Pdk3 Rdh11 Foxo1 Gng7 Igsf9 Zswim3 Kif18b Rgs9 Suv39h1 Yju2 Atp6ap1 Zfp119b Zfp40 Zfp809 Ppp1r7 Wdr6 Ifrd1 Rbm25 Pitrm1 Atp5f1b Eaf2 Zfp820 Sp2 Cetn3
Abhd8 Pgap2 Ppp1r10 Med30 Ung Zbtb3 Nid2 Poglut2 Edem3 Mrpl28 Asf1b Ccnd2 Hdgfl2 Tsacc Trim23 Prpf38b Epg5 Rbbp7 Fam76b Sacm1l Ltv1 Stra8 Dnajb11 Irs2 Rbm4
Rps21 Fastkd3 Flad1 H2ac1 Zfp935 Ppp1r35 Rwdd1 Eif2ak3 Sort1 Flywch1 Ppp1r3b Cwc15 Ccng1 Arid3b Trmt6 Aamdc Exosc2 Syngr4 Eri1 Cyld Rundc3a Atp5if1 Hras Lman2l Lamp2
Ing2 Ik Anapc10 Ogfod1 Ankrd39 Cstf1 Pdzd7 Ccna2 Ccnyl1 H2ac6 Kmt5a Arhgap21 Clta Mospd3 Blm Dicer1 Gadd45b Slc11a2 Rps15a Nck1 Tmed10 Glce Trim9 Mtmr4 Wfs1
Rpa1 Nova1 Ccdc18 Inip Mrps9 Prps1 Slc39a9 Pdhb Rmi1 Adam8 Kifbp Araf Cirbp H2ac25 Pdpk1 Hnrnpab Kyat3 Stk40 Galr3 Arf2 Gdap2 Actr5 Ppp2r5e Gtpbp3 Eif4g2
Ctdspl Parp3 Ppm1a Yipf4 Vcp Cep44 Fam32a Ank3 Uvrag Cnot3 Rad54l Vps51 Pias4 Osbpl2 Calr Wdpcp H2-Ab1 Zmat2 Rpusd3 Pask Megf9 Engase Arhgap26 Zfp513 Map3k12
Pcnt Cenpk Rsf1 Leprot Ppp1r3f Jakmip1 Ttc9c Psmd3 Abce1 Lix1l Aph1c Arl6ip6 Dph2 Tmem217 Rpl18a Gramd2a Lrrc45 Tmem170b Fth1 Trim45 Glrx5 Ten1 Lrrc31 Pif1 Xntrpc
Msmo1 Mvd Got1 Rab33a Cchcr1 Selenos Pim3 Sfrp1 Tmem59 Ube2s Hint2 Ubb Phax Gm973 Pin4 Pax6 Il11ra1 Ttf2 Sc5d Dhdds Sptlc2 Mthfd2 Ap3m1 Cdc23 Lratd1
Pank1 Aurka Pxmp4 Zfyve26 Tle3 Nfkb2 Cul5 Ubald1 Kdm4a Zfp446 Dnah6 Nicn1 Gm14393 2610008E11Rik Pgk1 Spring1 Pycr2 Hp1bp3 Cited4 Cand1 Tnrc18 Ubp1 Ccnf Elmo2 A430033K04Rik
Cep57 Nabp2 Sanbr Wee1 Ift140 2210418O10Rik Gnb2 Etaa1 Qrich1 Hspa2 Zfp46 Flvcr1 Sh3bgrl3 Khsrp Ormdl2 Sh3bp1 Nudt2 Patl2 H2ac7 6430550D23Rik Sephs2 Tmsb15l Tapbp Kif14 Zfp277
Nxt1 Stxbp5l Ndufb11 Dbp Rusc1 Thada Golgb1 Shb Btbd18 Pcx Trim26 Polr2i Asb7 Ppp2r1a Grk6 Gtf3c6 Slc25a3 1700056E22Rik Arrdc2 Slc38a9 Tuba3a Swsap1 Slc25a39 Nipal1 Pold2
Slc16a10 Mcm6 Frmd5 Mprip Xpo1 Iqgap1 Cetn4 Crispld2 Wdr46 Phc2 Inka2 Emc2 Ankrd52 Get4 Xndc1 Wdr3 Cat Zfp689 Kansl2 Cnnm2 Morf4l2 Gm5475 Rgs9bp Ap4m1 Abl1
Gm19426 Ccdc32 Ctnnd1 H2ac12 Zfand4 Calu Hmgb1 Cct7 Atp5f1e Lmtk3 Prdm4 Unc13b Tdrkh Recql Cers6 B4galnt4 Chchd5 Nrdc
